Organism: Candida parapsilosis CDC317
Source: Gene Ontology annotations
Aspect: cellular component
Evidence codes: IEA electronic annotation

Genes annotated directly: located in, IEA (4):
BRN1 CPAR2_403780 CPAR2_600670 GLC7

GO term: CENP-A containing chromatin
The specialized chromatin located in the centromeric core region or the entire centromeric region in organisms with point centromeres, which is enriched for CENP-A-containing nucleosomes. This chromatin forms a 3-dimensional structure which provides a platform for kinetochore assembly and microtubule attachment.
Identifier: GO:0061638
Synonyms: centromeric core region chromatin; chromatin containing CENP-A
Parent terms: is a chromatin; part of chromosome, centromeric core domain
